anterior lateral line ganglion
Danio rerio, Alliance of Genome Resources curated wild-type expression

The anterior lateral line ganglia develops from cranial ectodermal placodes and contain sensory neurons that innervate the anterior lateral line system.

Identifier: ZFA:0001391
Synonyms: anterior lateral line ganglia
Parent terms: is a lateral line ganglion
Child terms with annotated genes: dorsal anterior lateral line ganglion (9); ventral anterior lateral line ganglion (7)
Aspect: zebrafish anatomy

Genes expressed here (53):
- gfra1a (gdnf family receptor alpha 1a): (Hatching:Long-pec, RNA in situ) PMID:14660438; (Pharyngula:Prim-15, RNA in situ) PMID:20974953; 1 more
- cntn2 (contactin 2): (Pharyngula:Prim-5, RNA in situ) PMID:10331983; (Pharyngula:Prim-25, RNA in situ) PMID:21610027; 2 more
- kifbp (kinesin family binding protein): (Hatching:Long-pec, RNA in situ) PMID:20621975
- fgf5 (fibroblast growth factor 5): (Pharyngula:Prim-5, RNA in situ) PMID:23166517
- dkk3a (dickkopf WNT signaling pathway inhibitor 3a): (Hatching:Long-pec, RNA in situ) PMID:21889616; (Larval:Protruding-mouth, RNA in situ) PMID:21889616
- adam19b (ADAM metallopeptidase domain 19b): (Larval:Day 4, RNA in situ) PMID:30894803; (Hatching:Long-pec, RNA in situ) PMID:30894803; 2 more
- cadm2b (cell adhesion molecule 2b): (Hatching:Long-pec, RNA in situ) PMID:18095341
- dpysl3 (dihydropyrimidinase like 3): (Pharyngula:Prim-5, RNA in situ) PMID:15922676
- stmn2a (stathmin 2a): (Larval:Day 5, RNA in situ) PMID:19272335; (Pharyngula:Prim-5, RNA in situ) PMID:19272335; 5 more
- tlx3b (T cell leukemia homeobox 3b): (Pharyngula:Prim-5, RNA in situ) PMID:28751305; (Pharyngula:Prim-5, RNA in situ) PMID:23571216
- prune2 (prune homolog 2 with BCH domain): (Pharyngula:Prim-5, RNA in situ) PMID:28300657
- met (MET proto-oncogene, receptor tyrosine kinase): (Pharyngula:Prim-5, RNA in situ) PMID:19732764
- gria3b (glutamate ionotropic receptor AMPA type subunit 3b): (Larval:Protruding-mouth, RNA in situ) PMID:18224707
- myo10l1 (myosin X, like 1): (Pharyngula:Prim-15, RNA in situ) PMID:18078791
- syn2a (synapsin IIa): (Pharyngula:Prim-15, RNA in situ) PMID:25239370; (Pharyngula:Prim-5, RNA in situ) PMID:25239370
- socs4 (suppressor of cytokine signaling 4): (Larval:Days 7-13, RNA in situ) PMID:35204004; (Pharyngula:Prim-5, RNA in situ) PMID:35204004; 1 more
- six1b (SIX homeobox 1b): (Pharyngula:Prim-5, RNA in situ) PMID:17035528; (Pharyngula:Prim-5, RNA in situ) PMID:19409884
- nes (nestin): (Larval:Protruding-mouth, RNA in situ) PMID:17651502; (Hatching:Long-pec, RNA in situ) PMID:17651502; 1 more
- trpv1 (transient receptor potential cation channel, subfamily V, member 1): (Pharyngula:Prim-5, RNA in situ) PMID:23516290; (Pharyngula:Prim-5, RNA in situ) PMID:35168237; 2 more
- oxr1b (oxidation resistance 1b): (Pharyngula:Prim-25, RNA in situ) PMID:34111665; (Larval:Protruding-mouth, RNA in situ) PMID:34111665; 4 more
- mdga1 (MAM domain containing glycosylphosphatidylinositol anchor 1): (Hatching:Long-pec, RNA in situ) PMID:25572423
- or90b2 (odorant receptor, family 90, subfamily B, member 2): (Larval:Days 7-13, RNA in situ) PMID:36944644
- shox2 (shox homeobox 2): (Pharyngula:Prim-5, RNA in situ) PMID:36594417
- scn8aa (sodium channel, voltage gated, type VIII, alpha subunit a): (Pharyngula:Prim-5, RNA in situ) PMID:18729213; (Pharyngula:Prim-5, RNA in situ) PMID:11410161
- dpysl4 (dihydropyrimidinase like 4): (Pharyngula:Prim-5, RNA in situ) PMID:15922676
- isl1a (ISL LIM homeobox 1a): (Hatching:Long-pec, RNA in situ) PMID:27143125; (Pharyngula:Prim-5, RNA in situ) PMID:31488564
- dpysl5a (dihydropyrimidinase like 5a): (Pharyngula:Prim-5, RNA in situ) PMID:15922676
- dpysl2b (dihydropyrimidinase like 2b): (Pharyngula:Prim-5, RNA in situ) PMID:15922676
- gfra1b (gdnf family receptor alpha 1b): (Pharyngula:Prim-15, RNA in situ) PMID:20974953; (Hatching:Long-pec, RNA in situ) PMID:14660438
- gpm6ab (glycoprotein M6Ab): (Pharyngula:Prim-5, RNA in situ) PMID:16289898
- sptan1 (spectrin alpha, non-erythrocytic 1): (Pharyngula:Prim-25, RNA in situ) PMID:17331725
- cadm4 (cell adhesion molecule 4): (Hatching:Long-pec, RNA in situ) PMID:18095341
- nrg1 (neuregulin 1): (Pharyngula:Prim-15, RNA in situ) PMID:21965611
- syn1 (synapsin I): (Pharyngula:Prim-15, RNA in situ) PMID:25239370
- neurod1 (neuronal differentiation 1): (Pharyngula:Prim-5, RNA in situ) PMID:19111617; (Pharyngula:Prim-5, RNA in situ) PMID:25803583
- pappaa (pregnancy-associated plasma protein A, pappalysin 1a): (Hatching:Long-pec, RNA in situ) PMID:25754827
- ndrg4 (NDRG family member 4): (Pharyngula:Prim-5, RNA in situ) PMID:18407257; (Pharyngula:Prim-15, RNA in situ) PMID:18407257
- hmx4 (H6 family homeobox 4): (Pharyngula:Prim-5, RNA in situ) PMID:33077489; (Pharyngula:Prim-25, RNA in situ) PMID:33077489; 5 more
- st8sia1 (ST8 alpha-N-acetyl-neuraminide alpha-2,8-sialyltransferase 1): (Pharyngula:Prim-25, RNA in situ) PMID:18642128
- m17 (IL-6 subfamily cytokine M17): (Larval:Protruding-mouth, RNA in situ) PMID:18201692
- gria4b (glutamate ionotropic receptor AMPA type subunit 4b): (Larval:Protruding-mouth, RNA in situ) PMID:18224707
- gria4a (glutamate ionotropic receptor AMPA type subunit 4a): (Larval:Protruding-mouth, RNA in situ) PMID:18224707
- cadm3 (cell adhesion molecule 3): (Hatching:Long-pec, RNA in situ) PMID:18095341
- hmx3a (H6 family homeobox 3a): (Pharyngula:Prim-5, RNA in situ) PMID:20043901
- neurog1 (neurogenin 1): (Pharyngula:Prim-25, RNA in situ) PMID:16077091; (Pharyngula:Prim-5, RNA in situ) PMID:23571216
- hmx1 (H6 family homeobox 1): (Hatching:Long-pec, RNA in situ) PMID:33077489; (Pharyngula:Prim-5, RNA in situ) PMID:33077489; 2 more
- dctn1b (dynactin subunit 1b): (Larval:Day 4, RNA in situ) PMID:28414272; (Hatching:Long-pec, RNA in situ) PMID:28414272; 1 more
- stmn2b (stathmin 2b): (Pharyngula:Prim-5, RNA in situ) PMID:19272335; (Pharyngula:Prim-5, RNA in situ) PMID:20621975; 5 more
- dnm1a (dynamin 1a): (Pharyngula:Prim-5, RNA in situ) PMID:37031448
- ret (ret proto-oncogene receptor tyrosine kinase): (Pharyngula:Prim-15, RNA in situ) PMID:20974953; (Hatching:Long-pec, RNA in situ) PMID:14660438; 1 more
- adgrg6 (adhesion G protein-coupled receptor G6): (Hatching:Long-pec, RNA in situ) PMID:19745155
- cntnap2a (contactin associated protein 2a): (Larval:Protruding-mouth, RNA in situ) PMID:22378871
- dre-mir-183 (microRNA 183): (Larval:Day 5, RNA in situ) PMID:17711588

Further genes annotated to more specific terms (7):
chga, cdh10a, elavl3, alcama, cdh6, smad1, aplp2
